Relations of Homo sapiens VAV3 in MSigDB transcription factor motif sets, through Pathway Commons

VAV3 has its expression controlled by GFI1; NRF1; SOX5; STAT4; STAT6; TP53.